Phenotype: sporulation: delayed
Species: Saccharomyces cerevisiae S288C
Database: Saccharomyces Genome Database phenotype annotations
Description: The formation of ascospores, which are the products of meiosis.

Genes whose perturbation gives this phenotype (10):
- YVH1 (tyrosine protein phosphatase YVH1): null, homozygous diploid PMID:8896280
- MSO1 (Mso1p): reduction of function, homozygous diploid, sporulation is delayed but reaches wild-type levels after 24 hr PMID:21119007
- KAR4 (Kar4p): null, homozygous diploid, significant delay in sporulation, requiring 24 hours compared to wt cells which initiate sporulation PMID:37603553
- CPR1 (peptidylprolyl isomerase CPR1): null, homozygous diploid PMID:15643056
- BIR1 (survivin): null, heterozygous diploid, delayed spore formation PMID:10468581; null, homozygous diploid, complete tetrads not formed until 6-12 days compared to 3 days for wt PMID:10468581
- MCK1 (serine/threonine/tyrosine protein kinase MCK1): null, homozygous diploid, appearance of spherical asci is delayed as is the progression to mature condensed asci; abnormal asc PMID:2010083
- RAD1 (ssDNA endodeoxyribonuclease RAD1): reduction of function, classical genetics PMID:6352404
- IME4 (mRNA (N6-adenosine)-methyltransferase): null, homozygous diploid, significant delay in sporulation, requiring 24 hours compared to wt cells which initiate sporulation PMID:37603553
- GMC2 (Gmc2p): null, homozygous diploid PMID:23326245
- ECM11 (Ecm11p): null, homozygous diploid, First spores appear 4 hours later than observed for wild type strain PMID:15598532; null, homozygous diploid PMID:23326245
